# chemical compound accumulation: increased (2-monolysocardiolipin)

Organism: Saccharomyces cerevisiae S288C
Source: Saccharomyces Genome Database phenotype annotations

Genes whose perturbation gives this phenotype (1):
- TAZ1 (lysophosphatidylcholine acyltransferase): null, classical genetics, in mitochondria PMID:19244244

Parent terms: is a chemical compound accumulation: increased
